Organism: Homo sapiens
Source: miEAA, NPInter precursor

microRNAs (1):
hsa-mir-1303

microRNA set: RP11-473M20.16
